Organism: Mus musculus
Source: Gene Ontology annotations
Aspect: biological process
Evidence codes: IBA biological aspect of ancestor; IDA direct assay; IEA electronic annotation; IMP mutant phenotype; ISO sequence orthology; ISS sequence or structural similarity

Genes annotated directly (11):
- Fkrp (fukutin related protein): acts upstream of or within, IMP PMID:30150693 | involved in, ISS; IBA; ISO
- Nus1 (NUS1 dehydrodolichyl diphosphate synthase subunit): acts upstream of or within, IMP PMID:25066056
- Pomgnt1: acts upstream of or within, IMP PMID:21460210
- Large1 (LARGE xylosyl- and glucuronyltransferase 1): involved in, IDA PMID:23125099; IDA PMID:23135544; IBA; IEA; 1 more
- Large2 (LARGE xylosyl- and glucuronyltransferase 2): involved in, IDA PMID:23125099; IDA PMID:23135544; ISS; IBA; 2 more
- Tmtc3 (transmembrane and tetratricopeptide repeat containing 3): involved in, ISS; IBA; ISO
- Rxylt1 (ribitol xylosyltransferase 1): involved in, IEA; ISS; IBA; ISO
- Fktn (fukutin): involved in, ISS; IEA; ISO
- Tmem260 (transmembrane protein 260): involved in, IEA
- Pomgnt2: involved in, IMP PMID:24256719; IBA
- Dpm1 (dolichyl-phosphate mannosyltransferase subunit 1, catalytic): involved in, ISS; IEA; ISO

Genes annotated directly: involved in, ISS; IBA; IEA; ISO (7):
B4gat1 Crppa Pomt1 Pomt2 Tmtc1 Tmtc2 Tmtc4

GO term: protein O-linked glycosylation via mannose
A glycoprotein biosynthetic process starting with the covalent linkage of a mannose via an alpha-glycosidic bond to the oxygen atom of a serine or threonine side chain in a protein, which can be further elongated with the sequential addition of sugar units resulting in the formation of a protein O-linked glycan.
Identifier: GO:0035269
Synonyms: protein amino acid O-linked mannosylation
Parent terms: is a protein O-linked glycosylation
